GO term: S-methyl-5-thioribose-1-phosphate isomerase activity
Species: Drosophila melanogaster
Database: Gene Ontology annotations
Description: Catalysis of the reaction: S-methyl-5-thio-alpha-D-ribose 1-phosphate = S-methyl-5-thio-D-ribulose 1-phosphate.
Identifier: GO:0046523
Synonyms: 5-methylthioribose-1-phosphate isomerase activity
Parent terms: is a intramolecular oxidoreductase activity, interconverting aldoses and ketoses
Aspect: molecular function
Evidence codes: IBA biological aspect of ancestor; IEA electronic annotation; ISS sequence or structural similarity

Genes annotated directly (1):
- CG11334 (uncharacterized protein): enables, IEA; ISS; IBA
